Phenotype: resistance to chemicals: decreased (propolis)
Species: Candida albicans SC5314
Database: Candida Genome Database phenotype annotations
Parent terms: is a resistance to chemicals: decreased

Genes whose perturbation gives this phenotype (41):
- ACE2 (DNA-binding transcription factor): null, homozygous diploid, classical genetics PMID:23856128
- APL5 (Apl5p): null, homozygous diploid, classical genetics PMID:23856128
- BUR2 (Bur2p): null, homozygous diploid, classical genetics PMID:23856128
- CAALFM_C100100CA (cardiolipin synthase): null, homozygous diploid, classical genetics PMID:23856128
- CAALFM_C108780WA (alkaline phosphatase): null, homozygous diploid, classical genetics PMID:23856128
- CAALFM_C210700CA (uncharacterized protein): null, homozygous diploid, classical genetics PMID:23856128
- CAALFM_C300510WA (uncharacterized protein): null, homozygous diploid, classical genetics PMID:23856128
- CAALFM_C303670WA (uncharacterized protein): null, homozygous diploid, classical genetics PMID:23856128
- CDC10 (septin): null, homozygous diploid, classical genetics PMID:23856128
- CDC15 (serine/threonine protein kinase): null, homozygous diploid, classical genetics PMID:23856128
- CKB1 (casein kinase 2 regulatory subunit): null, homozygous diploid, classical genetics PMID:23856128
- CKB2 (casein kinase 2 regulatory subunit): null, homozygous diploid, classical genetics PMID:23856128
- DOA4 (ubiquitin-specific protease): null, homozygous diploid, classical genetics PMID:23856128
- FKH2 (forkhead family transcription factor): null, homozygous diploid, classical genetics PMID:23856128
- FTH1 (Fth1p): null, homozygous diploid, classical genetics PMID:23856128
- GIN4 (protein kinase): null, homozygous diploid, classical genetics PMID:23856128
- GZF3 (Gzf3p): null, homozygous diploid, classical genetics PMID:23856128
- HIT1 (Hit1p): null, homozygous diploid, classical genetics PMID:23856128
- HOG1 (mitogen-activated protein kinase): null, homozygous diploid, classical genetics PMID:23856128
- HSM3 (Hsm3p): null, homozygous diploid, classical genetics PMID:23856128
- HST7 (mitogen-activated protein kinase kinase): null, homozygous diploid, classical genetics PMID:23856128
- ISW2 (DNA translocase): null, homozygous diploid, classical genetics PMID:23856128
- KAR3 (Kar3p): null, homozygous diploid, classical genetics PMID:23856128
- KIS1 (Kis1p): null, homozygous diploid, classical genetics PMID:23856128
- LIP6 (Lip6p): null, homozygous diploid, classical genetics PMID:23856128
- MCA1 (Ca(2+)-dependent cysteine protease): null, homozygous diploid, classical genetics PMID:23856128
- MDS3 (Mds3p): null, homozygous diploid, classical genetics PMID:23856128
- MNL1 (Mnl1p): null, homozygous diploid, classical genetics PMID:23856128
- MNN9 (mannosyltransferase complex subunit): null, homozygous diploid, classical genetics PMID:23856128
- MSS2: null, homozygous diploid, classical genetics PMID:23856128
- MUB1 (Mub1p): null, homozygous diploid, classical genetics PMID:23856128
- NUP85 (Nup85p): null, homozygous diploid, classical genetics PMID:23856128
- PEX14 (Pex14p): null, homozygous diploid, classical genetics PMID:23856128
- PTP1 (tyrosine protein phosphatase): null, homozygous diploid, classical genetics PMID:23856128
- PTP3 (tyrosine protein phosphatase): null, homozygous diploid, classical genetics PMID:23856128
- RIM15 (protein kinase): null, homozygous diploid, classical genetics PMID:23856128
- SSN8 (cyclin-dependent protein serine/threonine kinase regulator): null, homozygous diploid, classical genetics PMID:23856128
- SUV3 (ATP-dependent RNA helicase): null, homozygous diploid, classical genetics PMID:23856128
- UGA2 (Uga2p): null, homozygous diploid, classical genetics PMID:23856128
- VPS34 (phosphatidylinositol 3-kinase): null, homozygous diploid, classical genetics PMID:23856128
- YHB1 (Yhb1p): null, homozygous diploid, classical genetics PMID:23856128
